hyperandrogenism
Mus musculus, Rat Genome Database disease ontology annotations

A condition caused by the excessive secretion of ANDROGENS from the ADRENAL CORTEX; the OVARIES; or the TESTES. The clinical significance in males is negligible. In women, the common manifestations are HIRSUTISM and VIRILISM as seen in patients with POLYCYSTIC OVARY SYNDROME and ADRENOCORTICAL HYPERFUNCTION.

Identifier: DOID:11613
Synonyms: hyperandrogenization syndrome
Parent terms: is a disorder of sexual development; is a Adrenogenital Syndrome; is a 46, XX Disorders of Sex Development
Child terms with annotated genes: cortisone reductase deficiency (2); Mullerian aplasia and hyperandrogenism (1); Hyperandrogenism, Nonclassic Type, due to 21-Hydroxylase Deficiency (1)
Evidence codes: IAGP association of genotype and phenotype; ISO sequence orthology

Genes annotated directly (4):
- Prl3c1 (prolactin family 3, subfamily c, member 1): IAGP from MouseDO
- Il6st (interleukin 6 signal transducer): resistance, ISO PMID:12917504
- Pparg (peroxisome proliferator activated receptor gamma): ISO PMID:20813360
- Bmpr2 (bone morphogenetic protein receptor type 2): ISO from CTD PMID:22825968

Further genes annotated to more specific terms (4):
- Wnt4 (WNT family member 4)
- Cyp21a1 (cytochrome P450, family 21, subfamily a, polypeptide 1)
- H6pd (hexose-6-phosphate dehydrogenase (glucose 1-dehydrogenase))
- Hsd11b1 (hydroxysteroid 11-beta dehydrogenase 1)
